Organism: Homo sapiens
Source: Harmonizome dataset HPO Gene-Disease Associations
Set type: phenotype
Association: gene-phenotype associations by mapping disease genes to disease phenotypes
Measurement: association by data aggregation

Genes (7):
FGFR2, EIF2AK3, FGFR1, COL2A1, GDF5, HOXA13, PHF6

Gene set: shortening of all middle phalanges of the fingers
Short (hypoplastic middle phalanx of finger, affecting all fingers. (Human Phenotype Ontology, HP_0006110)
Link: http://compbio.charite.de/hpoweb/showterm?id=HP:0006110
